Disease: Transposition of Great Vessels
Species: Homo sapiens
Database: DisGeNET, all sources
UMLS: C0040761
Class: Congenital Abnormality

Score 0.3 or more (2):
CFC1, GDF1

Score 0.1 to 0.3 (28):
DVL2, HSPG2, TBX1, CFC1B, MED13L, ZIC3, BMP2, NKX2-5, FANCB, FKTN, GPC4, GATA4, GATA6, GJA5, GJA8, GPC3, LMNA, NODAL, WT1, PIGL, ZMPSTE24, CERS1, PHGDH, RAB23, CHD7,
NKX2-6, PKD1L1, CFAP53

Score below 0.1, mostly text-mined (31):
CGA, ACVR2B, PARP1, APEX1, BDNF, CECR, COL11A2, COX8A, DNMT1, DNMT3A, ERBB2, HIF1A, HOXA1, INSIG1, PHEX, PITX2, S100A1, S100B, TGFB1, TGM2, TSC1, MKKS, PDE5A, FOXH1, HAP1,
MED12, MED13, DICER1, MOCOS, CDC73, MED30
